Organism: Candida albicans SC5314
Source: Candida Genome Database phenotype annotations

Genes whose perturbation gives this phenotype (4):
- ERG2 (C-8 sterol isomerase): unspecified, unknown ploidy, classical genetics, altered plasma membrane sterol content PMID:1922193
- ERG3 (C-5 sterol desaturase): unspecified, unknown ploidy, classical genetics PMID:8980781; null, homozygous diploid, classical genetics, chebi_ontology PMID:16436713
- ERG6 (sterol 24-C-methyltransferase): null, homozygous diploid, classical genetics, plasma membrane sterol content is altered PMID:9593144
- UPC2 (Upc2p): null, homozygous diploid, classical genetics, ergosterol content and accumulation of lipophilic compounds are decreased PMID:15590814

Phenotype: chemical compound accumulation: abnormal (sterol)
Parent terms: is a chemical compound accumulation: abnormal
